# monoatomic ion homeostasis

Organism: Xenopus tropicalis
Source: Gene Ontology annotations
Aspect: biological process
Evidence codes: IBA biological aspect of ancestor; IEA electronic annotation

Any process involved in the maintenance of an internal steady state of monoatomic ions within an organism or cell. Monatomic ions (also called simple ions) are ions consisting of exactly one atom.

Genes annotated directly (1):
- slc4a11 (solute carrier family 4 member 11): acts upstream of or within, IEA | involved in, IBA

Genes annotated directly: involved in, IBA (4):
- wnk4 (WNK lysine deficient protein kinase 4)
- wnk1 (WNK lysine deficient protein kinase 1)
- wnk2 (WNK lysine deficient protein kinase 2)
- wnk3 (WNK lysine deficient protein kinase 3)

Further genes annotated to more specific terms (194):
tmem178a, LOC100487926, atp13al, cnnm3, tmem87b, atp1b2, dmxl2, atp13a5, cisd1, atp13a1, slc30a1, cav1, atp7a, cd40, slc9a8, MGC79725, atp6ap1, micu1, atp2a3, commd1, atp13a5l.2, stc2, atp2a2, slc9a7, atp1a1,
slc30a7, LOC101730999, clcc1, cav3.2, slc9b2, atp12al, iscu, LOC100488346, cln3, sv2b, cav3, selenok, atp2c1, slc9a3, slc11a1, micu2, cav2, kcnk16, atp1b3, atp4b, edn3, slc39a9, slc39a12, cybrd1, LOC116406486,
atp4a, slc8a3, LOC100487899, slc39a4, abcb6, rgn, slc30a10, cib2, atp6v0d1, inhbc, atp13a4, slc35g1, fxn, slc4a3, LOC100494846, ccdc47, atp6ap1.2, cyb561, hamp2, fthi, atp2b1, mcub, dhrs7c, scara5, slc4a10,
slc4a9, kcnh1, MGC76132, slc39a5, unc80, trpc6, slc8a1, sco1, micu3, tgm2, mcur1, atp13a5l, slc39a8, LOC101730384, atp6v1h, slc39a10, smdt1, atp7b, stc1, gpr89b, trpc3, edn2, pdzd8, atp2a1, ryr3,
dmxl1, ryr1, bola2B, slc24a5, anxa6, cib3, ireb2, hamp, LOC101732366, slc11a2, slc24a1, psen1, tfr2, atp1a3, psen2, tcirg1, cnnm4, abcb7, slc9a9, edn1, pth1r, slc39a7, thada, MGC75752, fbxl5,
slc8a2, slc9a5, slc4a1, slc9a1, aco1, frrs1, ncoa4, cherp, casr, stim2, cnnm1, slc9a2, atp13a3, atp6v1d, trpc1, slc9a6, atp2c2, slc24a4, herpud1, slc39a6, atp6v1b1, calcb, tmco1, asph, slc30a5,
slc9a4, slc4a2, tmem203, atp6v0a4, slc39a13, atp2b3, atp6v0a2, wfs1, selenon, trpc4, slc4a8, atp6v0a1, slc4a5, tfrc, tmem64, letm1, tnfrsf11a, tmem165, trpc2, atp13a2, slc7a11, LOC100127794, slc4a4, cnnm2, gpr39,
atp6v0d2, atp6v1b2, slc24a2, glrx3, zng1b, XB5932841, XB5937757, slc4a7, slc30a9, fth1, trpc5, atp6ap1l, stim1, mcu, atp2b2, slc39a14, slc9a2l, atp1a2, atp1b1

Identifier: GO:0050801
Parent terms: is a chemical homeostasis
Child terms with annotated genes: intracellular monoatomic ion homeostasis (181); monoatomic cation homeostasis (194)
